Curated Gene Ontology annotations of one organism
Evidence codes: IDA direct assay; IEP expression pattern; RCA reviewed computational analysis; TAS traceable author statement

actin binding (molecular function, GO:0003779)
- B456_009G028500 (Profilin): enables, RCA PMID:21725637

glutamine synthetase activity (molecular function, GO:0004356)
- B456_001G203300 (Glutamine synthetase): enables, IDA PMID:18560885

phospholipid binding (molecular function, GO:0005543)
- B456_009G028500: enables, RCA PMID:21725637

actin cytoskeleton organization (biological process, GO:0030036)
- B456_009G028500: involved in, TAS PMID:21725637

response to abscisic acid (biological process, GO:0009737)
- B456_009G028500: involved in, RCA PMID:21725637

response to auxin (biological process, GO:0009733)
- B456_009G028500: involved in, RCA PMID:21725637

response to gibberellin (biological process, GO:0009739)
- B456_009G028500: involved in, RCA PMID:21725637

response to heat (biological process, GO:0009408)
- B456_009G028500: involved in, RCA PMID:21725637

response to light stimulus (biological process, GO:0009416)
- B456_009G028500: involved in, RCA PMID:21725637

response to salicylic acid (biological process, GO:0009751)
- B456_009G028500: involved in, RCA PMID:21725637

response to wounding (biological process, GO:0009611)
- B456_009G028500: involved in, RCA PMID:21725637

seed trichome elongation (biological process, GO:0090378)
- B456_009G028500: involved in, IEP PMID:21725637
- B456_001G203300: involved in, IEP PMID:18560885

Organism: Gossypium raimondii
